microRNA set: Erk1/2
Species: Mus musculus
Database: miEAA, TransmiR Transcription factors precursor

microRNAs (2):
mmu-mir-212, mmu-mir-132
